Organism: Homo sapiens
Source: Harmonizome dataset GO Molecular Function Annotations
Set type: molecular function
Association: gene-molecular function associations from curated gene annotations
Measurement: association by literature curation

Genes (8):
- ABCB6 (ATP binding cassette subfamily B member 6 (LAN blood group))
- ABCB7 (ATP binding cassette subfamily B member 7)
- ABCG2 (ATP binding cassette subfamily G member 2 (JR blood group))
- FLVCR1 (FLVCR choline and heme transporter 1)
- FLVCR2 (FLVCR choline and putative heme transporter 2)
- HPX (hemopexin)
- SLC46A1 (solute carrier family 46 member 1)
- SLC48A1 (solute carrier family 48 member 1)

Gene set: heme transporter activity
Enables the directed movement of heme, any compound of iron complexed in a porphyrin (tetrapyrrole) ring, into, out of or within a cell, or between cells. (Gene Ontology, GO_0015232)
Link: http://amigo.geneontology.org/amigo/term/GO:0015232
